DYNC1LI1 (Homo sapiens): relations recorded in MSigDB transcription factor motif sets

DYNC1LI1 has its expression controlled by CDX2; EGR1; FOXJ2; GTF3A; JUN; LEF1.